Organism: Mus musculus
Source: Alliance of Genome Resources disease annotations
Evidence codes: IEA electronic annotation

Associated genes (1):
- Gpr156 (G protein-coupled receptor 156): implicated via orthology, IEA based on GPR156 (Hsa)

Disease: autosomal recessive nonsyndromic deafness 121
An autosomal recessive nonsyndromic deafness characterized by congenital or prelingual moderate sensorineural hearing loss that has material basis in homozygous or compound heterozygous mutation in the GPR156 gene on chromosome 3q13.
Identifier: DOID:0070675
Synonyms: DEAFNESS, AUTOSOMAL RECESSIVE 121; DFNB121; HEARING LOSS, AUTOSOMAL RECESSIVE 121
Parent terms: is a autosomal recessive nonsyndromic deafness
